microRNA set: regulation of lipid kinase activity (GO:0043550)
Species: Mus musculus
Database: miEAA, GO Annotations indirect mature

microRNAs (4):
- mmu-miR-122-5p
- mmu-miR-17-5p
- mmu-miR-301b-3p
- mmu-miR-335-5p
